Echovirus E16 2C
Homo sapiens, Enrichr library Virus-Host PPI P-HIPSTer 2020

Set type: human proteins that interact, or are predicted to interact, with a virus or viral protein
Resource: http://phipster.org/

Genes (30):
ATM, BCS1L, BRCA1, CD55, CXADR, FN1, GRB2, MCM7, PAICS, PSMC1, PSMC2, PSMC4, PSMC6, RAD23B, SFN, SPG7, SRC, STAT1, STAT3, TAP2, TERF1, TERF2, TK1, VCP, YWHAB,
YWHAE, YWHAG, YWHAH, YWHAQ, YWHAZ
